GO term: GPI anchor biosynthetic process
Species: Canis lupus familiaris
Database: Gene Ontology annotations
Description: The chemical reactions and pathways resulting in the formation of a glycosylphosphatidylinositol (GPI) anchor that attaches some membrane proteins to the lipid bilayer of the cell membrane. The phosphatidylinositol group is linked via the C-6 hydroxyl residue of inositol to a carbohydrate chain which is itself linked to the protein via an ethanolamine phosphate group, its amino group forming an amide linkage with the C-terminal carboxyl of the protein. Some GPI anchors have variants on this canonical linkage.
Identifier: GO:0006506
Synonyms: glycosylphosphatidylinositol biosynthesis; glycosylphosphatidylinositol biosynthetic process; GPI anchor anabolism; GPI anchor biosynthesis; GPI anchor formation; GPI anchor synthesis
Parent terms: is a GPI anchor metabolic process; is a glycolipid biosynthetic process; is a glycerophospholipid biosynthetic process; part of GPI anchored protein biosynthesis
Aspect: biological process
Evidence codes: IBA biological aspect of ancestor; IEA electronic annotation

Genes annotated directly (1):
- ARV1 (ARV1 homolog, fatty acid homeostasis modulator): involved in, IBA

Genes annotated directly: involved in, IEA (13):
- DPM1 (dolichyl-phosphate mannosyltransferase subunit 1, catalytic)
- DPM2 (dolichyl-phosphate mannosyltransferase subunit 2, regulatory)
- MPPE1 (metallophosphoesterase 1)
- PGAP3 (post-GPI attachment to proteins phospholipase 3)
- PIGF (phosphatidylinositol glycan anchor biosynthesis class F)
- PIGG (phosphatidylinositol glycan anchor biosynthesis class G)
- PIGK (phosphatidylinositol glycan anchor biosynthesis class K)
- PIGL (phosphatidylinositol glycan anchor biosynthesis class L)
- PIGN (phosphatidylinositol glycan anchor biosynthesis class N)
- PIGP (phosphatidylinositol glycan anchor biosynthesis class P)
- PIGS (phosphatidylinositol glycan anchor biosynthesis class S)
- PIGU (phosphatidylinositol glycan anchor biosynthesis class U)
- PIGX (phosphatidylinositol glycan anchor biosynthesis class X)

Genes annotated directly: involved in, IEA; IBA (8):
- PIGH (phosphatidylinositol glycan anchor biosynthesis class H)
- PIGM (phosphatidylinositol glycan anchor biosynthesis class M)
- PIGV (phosphatidylinositol glycan anchor biosynthesis class V)
- PIGQ (phosphatidylinositol glycan anchor biosynthesis class Q)
- PIGO (phosphatidylinositol glycan anchor biosynthesis class O)
- PIGC (phosphatidylinositol glycan anchor biosynthesis class C)
- PGAP4 (post-GPI attachment to proteins GalNAc transferase 4)
- PIGW (phosphatidylinositol glycan anchor biosynthesis class W)

Genes annotated directly: involved in, IBA; IEA (4):
- CWH43 (cell wall biogenesis 43 C-terminal homolog)
- PGAP2 (post-GPI attachment to proteins 2)
- PIGB (phosphatidylinositol glycan anchor biosynthesis class B)
- PIGZ (phosphatidylinositol glycan anchor biosynthesis class Z (Gwada blood group))
